Organism: Caenorhabditis elegans
Source: WormEnrichr library Phenotypes WormBase 2018
Set type: genes associated with a phenotype

Genes (24):
21ur-12960 air-2 bir-1 capg-1 capg-2 cin-4 cks-1 cls-2 csr-1 drh-3 ego-1 ekl-1 enpl-1 hcp-1 hcp-2 ify-1 kle-2 lmn-1 npp-10 sep-1 sgo-1 smc-4 tat-5 tlk-1

Set: mitotic chromosome segregation variant WBPhenotype:0001378
